Organism: Saccharomyces cerevisiae
Source: YeastEnrichr library GO Cellular Component 2018
Set type: genes annotated to a Gene Ontology cellular component

Genes (17):
BBP1, BCP1, CDC31, CMD1, CNM67, HSL7, KAR1, MPS3, NBP1, SFI1, SPC110, SPC29, SPC42, SPC72, SPC97, SPC98, TUB4

Gene list: microtubule organizing center part (GO:0044450)
